# Foot oligodactyly

Organism: Homo sapiens
Source: DisGeNET, all sources
Class: Anatomical Abnormality

Score 0.1 to 0.3 (9):
- APC (APC regulator of Wnt signaling pathway)
- GLI3 (GLI family zinc finger 3)
- LRP4 (LDL receptor related protein 4)
- WNT7A (Wnt family member 7A)
- WNT10B (Wnt family member 10B)
- SF3B4 (splicing factor 3b subunit 4)
- DLL4 (delta like canonical Notch ligand 4)
- SMOC1 (SPARC related modular calcium binding 1)
- PORCN (porcupine O-acyltransferase)

UMLS: C4281601
